Organism: Homo sapiens
Source: Harmonizome dataset Biocarta Pathways
Set type: pathway
Association: protein-pathway associations from curated pathways
Measurement: association by literature curation

Genes (13):
FYN, CD3E, TRB, TRA, CD4, CD3G, HLA-DRB1, PTPRC, HLA-DRA, ZAP70, LCK, CD3D, CD247

Set: lck and fyn tyrosine kinases in initiation of tcr activation
Link: http://cgap.nci.nih.gov/Pathways/BioCarta/h_tcraPathway
